atrophy/degeneration involving the corticospinal tracts
Homo sapiens, Harmonizome dataset HPO Gene-Disease Associations

Link: http://compbio.charite.de/hpoweb/showterm?id=HP:0007372
Set type: phenotype
Association: gene-phenotype associations by mapping disease genes to disease phenotypes
Measurement: association by data aggregation

Genes (8):
ATL1 NIPA1 PLP1 SOD1 SPAST SPG11 SPG7 WASHC5
